Dermatophytosis
Homo sapiens, Harmonizome dataset DisGeNET Gene-Disease Associations

A cutaneous mycosis that results_in fungal infection located_in scalp, located_in glabrous skin, or located_in nail, has_material_basis_in Ascomycota fungi that belong to a group called dermatophytes, which have the ability to utilize keratin as a nutrient source. (Human Disease Ontology, DOID_8913)

Link: https://www.disgenet.org/browser/0/1/0/C0011636
Set type: disease
Association: gene-disease associations curated from genetic association studies
Measurement: genetic association by data aggregation from genome-wide association and other genetic association studies

Genes (18):
- HSP90AA1 (heat shock protein 90 alpha family class A member 1)
- ELK3 (ETS transcription factor ELK3)
- TLR2 (toll like receptor 2)
- CD1A (CD1a molecule)
- DEFB104A (defensin beta 104A)
- CLEC6A (C-type lectin domain containing 6A)
- IFNG (interferon gamma)
- IL17A (interleukin 17A)
- STAT1 (signal transducer and activator of transcription 1)
- DEFB4B (defensin beta 4B)
- CLEC7A (C-type lectin domain containing 7A)
- DEFB104B (defensin beta 104B)
- CARD9 (caspase recruitment domain family member 9)
- DEFB4A (defensin beta 4A)
- COX8A (cytochrome c oxidase subunit 8A)
- IL22 (interleukin 22)
- SLC6A2 (solute carrier family 6 member 2)
- EPHB1 (EPH receptor B1)
